# TG(18:0/22:1(13Z)/22:5(4Z,7Z,10Z,13Z,16Z))

Organism: Homo sapiens
Source: Harmonizome dataset HMDB Metabolites of Enzymes
Set type: metabolite
Association: protein-metabolite associations by manual literature curation
Measurement: association by literature curation

Genes (34):
- DGAT2 (diacylglycerol O-acyltransferase 2)
- CD36 (CD36 molecule (CD36 blood group))
- DGAT1 (diacylglycerol O-acyltransferase 1)
- LIPC (lipase C, hepatic type)
- PNLIPRP1 (pancreatic lipase related protein 1)
- CPT1B (carnitine palmitoyltransferase 1B)
- P4HB (prolyl 4-hydroxylase subunit beta)
- APOE (apolipoprotein E)
- MGLL (monoglyceride lipase)
- MTTP (microsomal triglyceride transfer protein)
- MOGAT2 (monoacylglycerol O-acyltransferase 2)
- CETP (cholesteryl ester transfer protein)
- LIPG (lipase G, endothelial type)
- CPT2 (carnitine palmitoyltransferase 2)
- PLB1 (phospholipase B1)
- SLC27A1 (solute carrier family 27 member 1)
- CPT1A (carnitine palmitoyltransferase 1A)
- PNPLA4 (patatin like domain 4, phospholipase and triacylglycerol lipase)
- CEL (carboxyl ester lipase)
- LPL (lipoprotein lipase)
- LIPF (lipase F, gastric type)
- LIPE (lipase E, hormone sensitive type)
- APOA5 (apolipoprotein A5)
- MOGAT3 (monoacylglycerol O-acyltransferase 3)
- PNLIPRP2 (pancreatic lipase related protein 2 (gene/pseudogene))
- APOC3 (apolipoprotein C3)
- APOB (apolipoprotein B)
- PNLIP (pancreatic lipase)
- APOA1 (apolipoprotein A1)
- MOGAT1 (monoacylglycerol O-acyltransferase 1)
- CES1 (carboxylesterase 1)
- LIPA (lipase A, lysosomal acid type)
- PNPLA3 (patatin like domain 3, 1-acylglycerol-3-phosphate O-acyltransferase)
- APOA4 (apolipoprotein A4)

Link: http://www.hmdb.ca/metabolites/HMDB45038
